tRNA thio-modification
Canis lupus familiaris, Gene Ontology annotations

The addition a sulfur atom to a nucleotide in a tRNA molecule.

Identifier: GO:0034227
Synonyms: tRNA thiolation
Parent terms: is a tRNA modification
Child terms with annotated genes: tRNA wobble position uridine thiolation (6)
Aspect: biological process
Evidence codes: IEA electronic annotation

Genes annotated directly: involved in, IEA (4):
MOCS3, URM1, CTU2, CTU1

Further genes annotated to more specific terms (3):
- MPST (mercaptopyruvate sulfurtransferase)
- A0A8I3MW03
- TRMU (tRNA mitochondrial 2-thiouridylase)
